Organism: Xenopus tropicalis
Source: Alliance of Genome Resources disease annotations
Evidence codes: IEA electronic annotation

Associated genes (1):
- mccc1 (methylcrotonoyl-CoA carboxylase 1): implicated via orthology, IEA based on MCCC1 (Hsa)

Disease: 3-methylcrotonyl-CoA carboxylase 1 deficiency
A 3-Methylcrotonyl-CoA carboxylase deficiency that has material basis in homozygous or compound heterozygous mutation in the gene encoding the alpha subunit of 3-methylcrotonyl-CoA carboxylase on chromosome 3q27.
Identifier: DOID:0080579
Synonyms: 3 alpha methylcrotonylglycinuria 1; 3-Methylcrotonylglycinuria I; MCC1D; MCC1 deficiency; MCCD Type 1; methylcrotonoyl-CoA carboxylase 1 deficiency
Parent terms: is a 3-methylcrotonyl-CoA carboxylase deficiency
